# acetohydroxamic acid

Organism: Homo sapiens
Source: DSigDB
Evidence: approved drug, PubChem bioassay activity

Targets (2):
- CA2 (carbonic anhydrase 2): IC50 47.0 uM
- TDP1 (tyrosyl-DNA phosphodiesterase 1): Potency 1.6789 uM
